Polo like kinase family (PLK)
Homo sapiens, HGNC gene groups

The Polo like kinases are a family of serine/threonine kinases characterized by the presence of an N-terminal protein kinase domain and a C-terminal polo-box domain (PBD) involved in substrate binding and regulation of kinase activity. The truncated protein kinase domain in PLK5 is predicted to be catalytically inactive but the protein retains important functions in neuron biology. References: PMID:21654194.

Identifier: HGNC group 3414

Members (5):
- PLK4 (polo like kinase 4)
- PLK2 (polo like kinase 2)
- PLK1 (polo like kinase 1)
- PLK5 (polo like kinase 5 (inactive))
- PLK3 (polo like kinase 3)
